Organism: Homo sapiens
Source: miEAA, miRTarBase mature

microRNAs (1):
hsa-miR-124-3p

microRNA set: GBP1
